Disease: Tay-Sachs disease
Species: Caenorhabditis elegans
Database: Alliance of Genome Resources disease annotations
Description: A GM2 gangliosidosis that is characterized onset in infancy of developmental retardation, followed by paralysis, dementia and blindness, with death in the second or third year of life and has material basis in homozygous or compound heterozygous mutation in the alpha subunit of the hexosaminidase A gene (HEXA) on chromosome 15q23.
Identifier: DOID:3320
Synonyms: amaurotic familial idiocy; B variant GM2 gangliosidosis; deficiency disease hexosaminidase A; Gangliosidosis G(M2), Type I; Gangliosidosis, GM2, type I (B variant); GM2-GANGLIOSIDE ACCUMULATION
Parent terms: is a GM2 gangliosidosis
Evidence codes: IEA electronic annotation

Associated genes (1):
- hex-1 (Beta-hexosaminidase A): implicated via orthology, IEA based on HEXA (Hsa), Hexa (Mmu)
